Organism: Homo sapiens
Source: GenCC gene-disease validity submissions

Genes (3):
- ESR2 (estrogen receptor 2): supportive (autosomal dominant, Orphanet) PMID:26945007
- NTRK1 (neurotrophic receptor tyrosine kinase 1): supportive (autosomal dominant, Orphanet) PMID:10443680
- RET (ret proto-oncogene): supportive (autosomal dominant, Orphanet) PMID:10443680 PMID:20301434; definitive (autosomal dominant, G2P) PMID:3697657 PMID:7906866

Disease: familial medullary thyroid carcinoma
Identifier: MONDO:0007958
